microRNA set: regulation of microglial cell activation (GO:1903978)
Species: Mus musculus
Database: miEAA, GO Annotations indirect mature

microRNAs (11):
mmu-miR-3100-3p, mmu-miR-342-3p, mmu-miR-377-3p, mmu-miR-466f-3p, mmu-miR-466f-5p, mmu-miR-466q, mmu-miR-467f, mmu-miR-542-3p, mmu-miR-669c-3p, mmu-miR-672-3p, mmu-miR-704
